PIK3CD (Homo sapiens): relations recorded in MSigDB transcription factor motif sets

PIK3CD has its expression controlled by E2F1; ELF1; ETS2; FOXO4; HNF1A; IRF7; KAT2B; LEF1; MAF; PAX4; POU2F1; SRY; STAT1; TCF3.